Organism: Homo sapiens
Source: Gene Ontology annotations
Aspect: biological process
Further genes annotated only to more specific terms: 459
Evidence codes: IBA biological aspect of ancestor; IEA electronic annotation; ISS sequence or structural similarity

Genes annotated directly (3):
- FBXL5 (F-box and leucine rich repeat protein 5): involved in, IEA
- UNC80 (unc-80 subunit of NALCN channel complex): involved in, IBA
- WNK1 (WNK lysine deficient protein kinase 1): involved in, ISS; IEA

GO term: monoatomic cation homeostasis
Any process involved in the maintenance of an internal steady state of monoatomic cations within an organism or cell. Monatomic cations (also called simple cations) are cations consisting of exactly one atom.
Identifier: GO:0055080
Parent terms: is a monoatomic ion homeostasis
Child terms with annotated genes: regulation of pH (95); magnesium ion homeostasis (10); intracellular monoatomic cation homeostasis (411); copper ion homeostasis (17); manganese ion homeostasis (6); calcium ion homeostasis (200); potassium ion homeostasis (31); sodium ion homeostasis (37); multicellular organismal-level iron ion homeostasis (16)
